# late endosome membrane

Organism: Caenorhabditis elegans
Source: Gene Ontology annotations
Aspect: cellular component
Evidence codes: EXP inferred from experiment; IBA biological aspect of ancestor; IDA direct assay; IEA electronic annotation; ISS sequence or structural similarity

The lipid bilayer surrounding a late endosome.

Genes annotated directly (11):
- bus-6 (Phosphatidylinositol-4,5-bisphosphate 4-phosphatase): is active in, IBA | located in, IEA
- lmp-1 (LAMP family protein lmp-1): is active in, IBA | located in, IDA PMID:26783301
- mig-14 (Protein wntless homolog): located in, EXP PMID:26115433; IEA
- rab-10 (Ras-related protein Rab-10): located in, EXP PMID:16394106; IEA
- rab-7 (Ras-related protein Rab-7a): located in, IDA PMID:26783301; IEA
- sorf-1 (Suppressor of organelle fusion 1): located in, ISS
- sorf-2 (Suppressor of organelle fusion 2): located in, ISS
- tsp-12 (Tetraspanin-12): located in, EXP PMID:31988138; IEA
- tsp-14 (Tetraspanin-14): located in, EXP PMID:31988138; EXP PMID:35089916; IEA
- vps-33.2 (Vacuolar protein sorting-associated protein 33B): located in, EXP PMID:27558849; IEA
- vps-36 (Vacuolar protein-sorting-associated protein 36): is active in, IBA | located in, IEA

Genes annotated directly: located in, ISS; IEA (6):
- F13H10.3 (Amino acid transporter transmembrane domain-containing protein;Sodium-coupled neutral amino acid transporter 9 homolog)
- vps-41 (Vacuolar protein sorting-associated protein 41 homolog)
- vps-16 (Vacuolar protein sorting-associated protein 16 homolog)
- vps-11 (Vacuolar protein sorting-associated protein 11 homolog)
- vps-18 (Vacuolar protein sorting-associated protein 18 homolog)
- vps-39 (CNH domain-containing protein;Vacuolar protein sorting-associated protein 39 homolog)

Genes annotated directly: located in, IEA (19):
- B0348.1 (LITAF domain-containing protein)
- B0348.2 (LITAF domain-containing protein)
- C08E8.1 (LITAF domain-containing protein)
- F16F9.1 (LITAF domain-containing protein)
- F36G3.3 (LITAF domain-containing protein)
- mvb-12 (Multivesicular body subunit 12A)
- obr-4 (Oxysterol-binding protein)
- pipp-4P (Phosphatidylinositol-4,5-bisphosphate 4-phosphatase)
- sid-5 (Systemic RNA interference defective protein 5)
- vps-37 (VPS37 C-terminal domain-containing protein)
- vps-4 (vesicle-fusing ATPase)
- Y22D7AL.15 (LITAF domain-containing protein)
- Y37D8A.26 (LITAF domain-containing protein)
- Y37D8A.6 (LITAF domain-containing protein)
- Y37D8A.8 (LITAF domain-containing protein)
- Y40H7A.11 (LITAF domain-containing protein)
- Y41C4A.11 (LITAF domain-containing protein)
- Y87G2A.18 (LITAF domain-containing protein)
- Y87G2A.19 (LITAF domain-containing protein)

Genes annotated directly: is active in, IBA (6):
tag-340 marc-5 Y50D4A.4 strl-1 marc-4 lmp-2

Further genes annotated to more specific terms (1):
- vha-5 (V-type proton ATPase 116 kDa subunit a 2)

Identifier: GO:0031902
Parent terms: is a endosome membrane; part of late endosome
Child terms with annotated genes: multivesicular body membrane (1)
